negative regulation of RNA splicing (GO:0033119)
Drosophila melanogaster, FlyEnrichr library GO Biological Process GeneRIF Predicted zscore

Set type: genes predicted for the term from their co-expression with genes already linked to it

Genes (70):
pon pzg en mew Gli Src42A Rok N Brf gbb Cirl crb glo sinu XNP rols zip dlp pod1 fz2 Cbp80 grh sd mth sas
wg Ser ptc vn Lam 18w ihog Act5C Inx3 vari enok ds Tollo Wnt5 CtBP Rm62 Nrx-IV sdk DCP2 ft Acn shg bowl ec fra
Cad99C kug mirr Lac robo2 pk Chro Ino80 Psi uif Inx2 fj fng Cep135 tkv sano ed ci Dlish Fas3
